urea transmembrane transporter activity
Xenopus tropicalis, Gene Ontology annotations

Enables the transfer of urea from one side of a membrane to the other. Urea is the water soluble compound H2N-CO-NH2.

Identifier: GO:0015204
Parent terms: is a transmembrane transporter activity
Aspect: molecular function
Evidence codes: IBA biological aspect of ancestor; IEA electronic annotation

Genes annotated directly (1):
- slc14a1 (solute carrier family 14 member 1 (Kidd blood group)): enables, IEA

Genes annotated directly: enables, IBA (5):
aqp10 aqp3 aqp7 aqp9 LOC100489930
